# antibody-dependent cellular cytotoxicity

Organism: Mus musculus
Source: miEAA, miRPathDB GO Biological process mature

microRNAs (6):
mmu-miR-148a-3p, mmu-miR-148b-3p, mmu-miR-152-3p, mmu-miR-1960, mmu-miR-378a-3p, mmu-miR-509-5p
